Organism: Homo sapiens
Source: Gene Ontology annotations
Aspect: biological process
Evidence codes: IEA electronic annotation; NAS non-traceable author statement

Genes annotated directly (2):
- PNPO (pyridoxamine 5'-phosphate oxidase): involved in, IEA
- PSAT1 (phosphoserine aminotransferase 1): involved in, NAS PMID:10637769

GO term: pyridoxine biosynthetic process
The chemical reactions and pathways resulting in the formation of pyridoxine, 2-methyl-3-hydroxy-4,5-bis(hydroxymethyl)pyridine, one of the vitamin B6 compounds.
Identifier: GO:0008615
Synonyms: pyridoxine anabolism; pyridoxine biosynthesis; pyridoxine formation; pyridoxine synthesis
Parent terms: is a pyridoxine metabolic process; is a vitamin B6 biosynthetic process
